Compound: Peptide YY(3-36), PYY, human
Species: Homo sapiens
Database: Probes & Drugs

Targets (6):
- KMT2A (lysine methyltransferase 2A): biochemical pActivity 6.05
- MEN1 (menin 1): biochemical pActivity 6.05
- NPY1R (neuropeptide Y receptor Y1): biochemical pActivity 5.7; cellular pActivity 7.68
- NPY2R (neuropeptide Y receptor Y2): agonist; cellular pActivity 9.24
- NPY4R (neuropeptide Y receptor Y4): biochemical pActivity 5.16; cellular pActivity 6.57
- NPY5R (neuropeptide Y receptor Y5): biochemical pActivity 6.39; cellular pActivity 7.7
